Organism: Mus musculus
Source: Enrichr library Allen Brain Atlas
Set type: genes expressed above or below the brain average in a brain structure
Resource: http://www.brain-map.org/

Up-regulated or higher (301):
Marchf5, Rxfp2, Nxnl2, E2f8, Dyrk1a, Dock3, Bnip3, Ppfia3, Dnmbp, Dkk2, Cwh43, Col19a1, Col12a1, Inppl1, Rrn3, Hgf, Flrt1, Camk2g, Cdipt, Fbxo9, Cdh18, CCL21, Tbr1, Kcnt2, Setd7,
Slc7a1, Sugt1, Becn1, Map3k8, Khdrbs3, Omd, Amdhd1, Plekha2, Ly6e, Has1, Pik3r1, Afap1l1, Pirt, Igfbp4, Spink1, Pygl, Or56a3, Pxk, Dolpp1, Dpp9, Nptx1, Ide, Iws1, Mrps9, Wdr4,
Dpm1, Tanc2, Sel1l, Frat1, Gripap1, Mib1, Dars2, Fasn, Fhod3, Slitrk5, C3ORF14, Frmd8, Rbm18, Lratd2, Satb2, Ptpn14, Efna5, Gngt2, Nup35, Zfp82, Iqgap2, Nsun7, Vps29, Npas4, Pak5,
Dlst, Tnfsf18, Ankrd53, Lrp1, Pip4p2, Nr3c1, Rnf24, Cops8, Ak2, Ssbp3, Nlgn1, Rnf8, Ei24, Myl4, Gpa33, Ror2, Kif5c, Bsnd, Fech, Trim26, Snrpd1, Gpcpd1, Pcdha12, Syt12, Ddx20,
C11ORF57, Ppp6r1, B3galt2, Disc1, Gba2, Hgs, Gfra2, Dstyk, Chsy3, Hdhd5, Upk3b, Ubxn6, Pheta2, Psme4, Psmb10, Plpp7, Arhgap25, Kdm2a, Klk9, Nrl, Dusp3, B3galt1, Psmb6, Cggbp1, Tmbim4,
Dut, Dcaf17, Ndst1, Dennd5b, Spire1, Rock1, Chaf1b, Pcdhb4, C7ORF62, Atxn7l3b, Ndufc2, Acsl1, Mrpl4, Mrpl48, Ppm1l, Gpank1, Cpped1, Ttll11, Sulf2, Mrpl27, Slc25a42, Fam131b, Stim2, Vps26a, Plxna2,
Sgtb, Tmem97, Kcnj6, Klhl36, Rgs11, Tmem14a, Tbrg1, Pip5k1a, Zfp281, Tbc1d24, Bpnt1, Rln3, Cacng2, Akap6, Clstn2, Gbp5, Pld4, Mapk10, Churc1, Pigw, Ptpn7, Arl1, Wee1, Ndufaf4, Ccnc,
Dnase1l2, Arid3b, Pir, Gtf2h5, Septin7, Tex28, Tle4, UGT2B7, Usp26, Slc10a2, Sytl2, Klf9, Gdf1, Smap1, Wnt10a, Gpt, Sdk2, Ptgs1, Serpina12, Inf2, C9ORF3, Cst8, Arfgef1, Serinc2, Taf1a,
Vegfa, Irf5, Mtpn, Vmp1, Slc8a1, Pdlim5, Kcnq5, Alas2, Arfgef2, Tmeff1, Tmem88, Myrip, Tpst2, Cdc5l, Wnt9a, Apol6, Acap3, Nt5c2, Il17a, Ptf1a, Trpm1, Pdcd1, Rhag, Prickle1, Gtf2h3,
Znhit2, Plekhm1, Syt13, Psma7, Fcer2a, Ier5, Ppid, Gins1, Krit1, Ttc7, Stac2, Rock2, ZNF416, Serpina5, Itpa, Akirin1, Scrg1, Hdlbp, Limch1, Bcor, Tyw1, Mrps34, Myh4, H1f6, Rell1,
Ushbp1, Satb1, Cxxc5, Zfp90, Tmem196, C4ORF47, Smyd3, Mllt3, Tesmin, Myo5a, Aco1, Zdhhc9, Amigo1, Ccdc25, Rufy1, Vps72, Arl5c, Sgcz, Actr10, Lpcat4, Grip2, Apba3, Actc1, Mmp17, Grm3,
Krt80, Ephb6, Ints7, Rapgef1, Tnfrsf8, Kctd20, Actl9, Mri1, Cacnb4, Npdc1, Exoc8, Ppp1ca, Hddc3, Dkk3, Coq9, Ticam2, Hs3st2, Il17ra, Trak2, Smpd1, Ndfip2, Igsf21, Tox3, Cenpb, CCL13,
Pacc1

Down-regulated or lower (300):
Slc35d2, Slfnl1, Ostc, Sparc, Srd5a3, Slc16a14, Pdcl2, Rcbtb2, Mageb16, Arpc2, KIAA1751, Gfra1, Stat3, C16ORF62, Baiap2l1, Adora3, Ets1, Rnase10, Nutf2, Eef1d, C16ORF54, Erp27, Hpse2, Tmigd1, Hormad1,
Glra3, Ghsr, Stat1, Alox15, Vav1, Txnip, Lrig1, Btd, Eci1, Limd1, Nkain2, Rgs3, Bet1, Fgd5, Prune2, Gabrq, Myc, Il22ra1, Ctrc, Umod, Rag2, Ldoc1, Tfpi, Rgs1, Amigo2,
C21ORF62, Pla2g12a, Timp3, Cdc45, Plcd1, Vpreb3, Slc25a24, C17ORF74, Klhdc8b, Peg10, Cachd1, OR11A1, Tespa1, Rfx3, Gabrp, Col6a6, ZNF208, Dpyd, Mtfr1, Gpc3, Spint2, Aldh1a2, Hebp2, Or1j1, Lsm2,
Tmem176a, Zfp879, Bpifa1, Apool, Ret, Ly6g5b, Epo, Htr2c, Pnma3, Tnip3, Ccne2, Or11h6, Rbp1, Col4a5, Mia2, Nubp2, Pard6g, Cib4, Ngb, Lhfpl3, Kcp, Amy2b, MAGEA11, Pafah1b3, Prrx2,
Eddm3b, Zdhhc4, Sell, Emg1, Slc26a5, Taf13, Tbc1d8b, Cdh3, Spo11, Cd69, Anxa2, Aqp4, Akr1d1, Selenov, Kcnd3, Serpind1, Glo1, Zfhx4, Impg1, Atg7, Fam170b, Gmps, Ankrd6, Fgf21, Klkb1,
Tmem171, Adcy7, Tat, Wwp2, Hdc, Folr2, Pla2g10, Glb1l3, Idh2, Slc5a8, Mrgpre, Galm, Atf3, Exosc1, Wwtr1, Smpd2, Ftcd, Clic6, Yars2, Pax9, Col5a2, Nrp2, Il17rc, Or4c3, Klhl34,
Plxdc2, Ptcra, Mettl21a, Asb5, Setdb2, C1ql2, Zfp474, Zscan10, Ptpn13, Ezr, Lmx1b, Nr2e3, Adam28, Tcea3, SLC22A24, ACSM2A, Ppih, Mmp9, Pou4f1, Sit1, Ctnna3, Dlk1, Mlc1, Nubpl, Nrg4,
Npb, Lrrc27, Pcdhb1, Ccrl2, Vkorc1, Pth, Os9, Cd74, Vwa1, Aldh9a1, Baiap3, Ltbp1, Plin1, Dppa4, Tspan8, LGALS9B, Glp1r, Btbd16, Ghr, Sh2d1b1, F10, Fbxl4, Ppp2r2b, Zfp423, Cdkal1,
Hmgcs2, Tmem106c, Il17rb, Gpx2, Junb, Lrrc61, Shroom4, Plg, Mapkap1, Msln, Ccdc106, Pcp2, Or1l8, Zp3, Ctf1, Pde1c, Plcb3, Maged2, Magel2, SULT1C3, Acss3, Nrip2, Slc39a12, Slc17a6, Letmd1,
Gkap1, Capsl, Alppl2, Slc13a3, Slc18a2, Mmaa, Rbpms2, Slc25a15, Chad, Hck, D2hgdh, Uaca, Cldn7, Masp2, Hopx, Snx22, Isl1, P2ry14, Tmem45b, Notch2, Otop3, Rftn1, Itih3, Adamts6, C10ORF62,
Polk, Slc2a4, Actr5, Alkbh3, Pde6b, Ptger1, Chpt1, Mospd1, Nsun6, Lcn12, Prokr2, Slc61a1, Axin1, Lhx5, Rc3h1, Tlr1, Rtkn2, Tacr3, Pik3ap1, Cyp2e1, Mrgprg, Pold2, Zfp618, Tnn, Arid3a,
Ces5a, C22ORF23, Oprm1, Spef1, Hal, Tex12, Slc22a5, Sntb1, Slc1a6, Palb2, Hc, Pgc, Upk1b, Eml3, C17ORF89, Clrn3, Amdhd2, Mid1, Sox13, Fcf1, Mdk, Dctd, Nek5, Phox2a, Sytl3

Set: Primary somatosensory area, upper limb, layer 6b
